premature ejaculation
Homo sapiens, Alliance of Genome Resources disease annotations

The emission of SEMEN and seminal fluid during the act of preparation for sexual intercourse, i.e. before there is penetration, or shortly after penetration.

Identifier: DOID:13709
Synonyms: Ejaculatio Praecox; Premature Ejaculations
Parent terms: is a psychosexual disorder; is a sexual dysfunction
Evidence codes: IEA electronic annotation

Associated genes (2):
- BDNF (brain derived neurotrophic factor): marker via orthology, IEA based on Bdnf (Rno)
- TPH2 (tryptophan hydroxylase 2): marker via orthology, IEA based on Tph2 (Rno)
